# LHX6

Organism: Homo sapiens
Source: Enrichr library BioPlex 2017
Set type: proteins that physically interact with the named protein or belong to its complex
Resource: http://bioplex.hms.harvard.edu/

Genes (17):
SSBP4, SSBP2, ATG2B, SALL2, CARD8, SATB2, NUDT22, ZNF507, TLK2, KDM5C, QRICH1, TRIM33, RNF187, LDB1, SSBP3, ARID3B, WDR45
